Compounds and their targets, Probes & Drugs
Organism: Homo sapiens

Resorcinol compound 18: MCAM (biochemical pActivity 6.78)
[3H]MCH (human, mouse, rat): MCHR1 (agonist)
variant MCH: MCHR1 (agonist; biochemical pActivity 6.55)
S36077: MCHR1 (agonist; biochemical pActivity 7.05)
C3: MCHR1 (agonist; biochemical pActivity 8.8)
MCH6-17: MCHR1 (agonist; biochemical pActivity 9.5)
MCH (salmon): MCHR1 (agonist; biochemical pActivity 9.5); MCHR2 (agonist; biochemical pActivity 6.65)
MQ1: MCHR1 (allosteric modulator; biochemical pActivity 8.81; cellular pActivity 8.75)
NGD-4715: MCHR1 (antagonist)
BMS-830216: MCHR1 (antagonist)
pyrrolidine MCHR1 antagonist 1: MCHR1 (antagonist; biochemical pActivity 7.22); KCNH2 (cellular pActivity 5.08)
SB-568849: MCHR1 (antagonist; biochemical pActivity 7.7)
[3H]SNAP-7941: MCHR1 (antagonist; biochemical pActivity 7.8)
AZ13483342: MCHR1 (antagonist; biochemical pActivity 7.94; cellular pActivity 7.82)
TPI 1361-17: MCHR1 (antagonist; biochemical pActivity 8.2; cellular pActivity 8.21)
compound 4b [PMID: 19683441]: MCHR1 (antagonist; biochemical pActivity 8.32)
T-226296: MCHR1 (antagonist; biochemical pActivity 8.3; cellular pActivity 7.4)
PMID22490048C(R)-10h: MCHR1 (antagonist; biochemical pActivity 8.8; cellular pActivity 8.57)
tetralin_urea analogue (7o): MCHR1 (antagonist; biochemical pActivity 9.1; cellular pActivity 8.07)
PMID17125263C17: MCHR1 (antagonist; biochemical pActivity 9.4; cellular pActivity 9.41)
ADS-103293: MCHR1 (biochemical pActivity 5.71)
PD186881: MCHR1 (biochemical pActivity 6.0)
PD186722: MCHR1 (biochemical pActivity 6.52)
ADS-103254: MCHR1 (biochemical pActivity 6.68)
ADS-102891: MCHR1 (biochemical pActivity 6.89)
ADS-103316: MCHR1 (biochemical pActivity 6.9)
ADS-103294: MCHR1 (biochemical pActivity 7.08)
PD242416: MCHR1 (biochemical pActivity 7.54)
ADS-103214: MCHR1 (biochemical pActivity 7.72)
ADS-103168: MCHR1 (biochemical pActivity 7.76)
PMID25522065-Compound-14: MCHR1 (biochemical pActivity 7.77; cellular pActivity 7.77)
PMID25522065-Compound-7: MCHR1 (biochemical pActivity 7.77; cellular pActivity 7.77)
PMID25522065-Compound-13: MCHR1 (biochemical pActivity 7.82)
PMID25522065-Compound-4: MCHR1 (biochemical pActivity 7.84; cellular pActivity 7.84)
PMID25522065-Compound-5: MCHR1 (biochemical pActivity 7.87; cellular pActivity 7.87)
PMID25522065-Compound-2: MCHR1 (biochemical pActivity 7.93; cellular pActivity 7.93)
PMID25522065-Compound-8: MCHR1 (biochemical pActivity 8.19; cellular pActivity 8.19)
PMID25522065-Compound-6: MCHR1 (biochemical pActivity 8.24; cellular pActivity 8.24)
PMID25522065-Compound-3: MCHR1 (biochemical pActivity 8.33; cellular pActivity 8.33)
PMID25522065-Compound-16: MCHR1 (biochemical pActivity 8.4)
